BARHL2 (BarH like homeobox 2)
Homo sapiens, ChEA3 tissue library, liver

Content: genes co-expressed with the factor in samples of this tissue

Co-expressed genes (300):
OR4H12P, OR4K11P, OR11K2P, NPVF, OR5D14, GTF2IP22, OR4Q3, MTND6P25, OR4C12, AC114760.1, OR5D15P, OR5B15P, RP11-638O6.1, CTD-2132H18.3, SNRPGP6, ACTR3BP1, IFNWP4, FAM90A14, OLIG2, TSPY20P, BHLHE23, AC110620.1, RP11-702F3.2, KRTAP20-1, RP11-494I9.1,
ZNF736P6Y, CCDC140, RP11-163O19.1, NDUFA5P8, OR8U1, CT476828.11, CT476828.22, AC027124.2, RP11-500G9.1, CDY15P, TAAR7P, OR51S1, FAM90A9, OFD1P3Y, RP11-163O19.16, AC002523.1, AKAP12, OR2M3, IGLCOR22-2, DEFB107B, OFD1P10Y, OR2M7, RP11-175M2.1, RP11-69H14.9, USP9YP35,
UBL5P3, RPS26P4, MMRN1, RP11-573C10.1, OR4B1, UNCX, AC007967.3, ST13P14, OR4C50P, RAX, CABS1, LBX1, UQCRHP4, UBE2V1P5, PRAMEF35P, ADAMTS18, AF213884.1, OR4N5, OR5T1, OR4A46P, CTC-575C13.3, TMPOP1, OR8V1P, CBX3P8, RPS24P14,
RP11-12D5.3, RP13-34L8.7, RP11-292I17.1, BRWD1P2, RPSAP68, RP11-388E23.3, OR5BC1P, CLUHP11, OR7E129P, OR52E3P, OR1A1, OR5L2, TRAPPC2P10, AC006335.6, DUXAP11, FAM90A15, HYI, RP11-640I15.2, RP11-504E21.1, BTG4P1, IGLJ5, RP11-440D17.1, SNAPC1, OR2M2, ARL2BPP1,
CLUHP2, RP11-317G22.2, ST6GALNAC2P1, RP11-472F21.1, BMI1P1, RP13-577H12.3, MTND2P22, IRX4, RPL23AP54, LL22NC03-123E1.5, GPATCH11P1, DEFB107A, AGPAT5P1, CDY20P, FAM197Y1P, GU182351.11, RCC2P2, RP11-408E5.8, RPL18AP17, USP9YP33, WI2-2221J1.1, RP11-313C15.2, ADGRG6, OR52M1, OR7A11P,
OOSP1P1, RP3-358H7.1, RP11-45D17.1, OR4A13P, AC130464.1, KRTAP12-2, HAUS1P3, FAM9A, MTND1P12, RPL31P13, OR5M7P, FEZF1, RP11-49G2.4, PLOD2, HOXA10, OR10A7, APLN, OR5J7P, RP11-146P2.1, AC005176.3, VN1R33P, OR52Z1, OR4C15, GPR32P1, RP11-561G1.3,
OR9G3P, FEM1AP3, SIGLEC26P, OR2H4P, OR4N1P, SPTLC1P2, AC007322.3, RBMY2GP, RP11-413N13.1, HSPD1P16, RP11-149P14.1, PRR20FP, AL355480.2, USP17L20, CTD-2151A2.3, AC005777.3, MAS1LP2, USP9YP32, USP9YP7, FAM166AP1, HSFY4P, RP11-94P11.3, HOXA9, LAMA4, RBMY2UP,
IGHVIII-44, OR6K3, RP11-82O2.2, CTD-2119L1.1, SLC32A1, VN1R64P, CDY2A, INSM1, RP1-263J7.2, HMGB1P36, AC098592.7, RP11-222O23.1, OR11H4, AP000648.6, RP11-408E5.6, RP11-373N24.2, RP11-18O11.1, OR9G9, OR51F4P, RP11-200A13.1, SERPINA2, AC078974.2, OR52J2P, RPS6P21, OR2T33,
AK4P5, MYF5, RPS29P6, RP11-736K12.1, HOXA11, CUBNP1, RBMY2OP, DRAXINP1, DNAH11, AC007742.3, ELOCP26, COX6CP4, NDUFA5P4, MTCO3P1, CRIM1, R3HDM2P1, AP000435.3, SAGE3P, SPPL2C, MYL1, MTHFD2P4, RP11-536C10.20, CTD-2057J6.2, RP11-54J7.2, RAB9AP2,
AC006548.26, EPB41L3, COX6B1P7, WFDC12, CYCTP, SPAG6, KCNB2, RP11-693N9.1, RP11-542E6.3, RP11-529I21.2, RP13-379L11.3, HIRAP1, TXNDC5, PAX3, GRIK5, SFTPB, AC079753.5, KRTAP13-6P, GLCE, RP11-227H4.1, RP11-498M14.1, TMEM183AP1, RP11-528M18.3, CDY1, MYH8,
AC073264.6, OR51A5P, CHEK2P5, RP11-45H22.1, AL355480.4, RP11-960H2.1, TINAGL1, RP11-456A14.1, RP11-481A20.8, RP11-157E21.3, CTNNAL1, CTC-457E21.4, ZNF736P2Y, AC133104.2, RP1-249C1.1, RP5-1193P9.4, CTD-2057D4.2, RP11-404F10.5, RP11-284L19.1, RP3-393B19.1, RP11-324E6.4, RP13-483F6.2, CT476828.1, CT476828.10, CT476828.12,
CT476828.13, CT476828.14, CT476828.16, CT476828.17, CT476828.18, CT476828.19, CT476828.2, CT476828.23, CT476828.24, CT476828.25, CT476828.3, CT476828.4, CT476828.6, CT476828.9, AC018892.8, DEFB106B, IGHVIII-5-2, KRTAP9-11P, MTND4LP31, OR4R1P, RP1-276J11.3, RP13-324D24.1, MTND4LP25, AF254982.2, RP11-12D5.6
